Organism: Homo sapiens
Source: Enrichr library DisGeNET
Set type: genes associated with a disease
Resource: https://www.disgenet.org

Genes (12):
TGFA, RRBP1, FIP1L1, IL2, JAK2, CEL, IL5, PDGFRB, FGFR1, ETV6, RRAGA, PDGFRA

Gene list: Disseminated eosinophilic collagen disease
